# 19891781

Organism: Gallus gallus
Source: miEAA, miRBase Pubmed precursor

microRNAs (19):
gga-mir-2188 gga-mir-219b gga-mir-3523 gga-mir-3524a gga-mir-3525 gga-mir-3526 gga-mir-3528 gga-mir-3529 gga-mir-3530 gga-mir-3531 gga-mir-3532 gga-mir-3533 gga-mir-3534 gga-mir-3535 gga-mir-3536 gga-mir-3537 gga-mir-3538 gga-mir-3539 gga-mir-3540
